# CUX1 19635798 CHIPCHIP MULTIPLEHUMANCANCERTYPES HUMAN

Organism: Homo sapiens
Source: ChEA3, literature ChIP-seq library
Content: genes bound by the factor in one published ChIP-seq study

Putative targets (2784):
PRKCI, RHOH, NSUN6, GATA6, KIAA0586, SSTR1, BRF1, PDE5A, TXNDC9, PDE7A, POLR3B, SORBS2, ADAM9, PTHLH, TMPRSS11E, APOLD1, DSCR9, SOX4, ST6GALNAC3, PI4KB, AQP11, ARHGAP32, JTB, GTF2IRD1, CDC25A,
PLA2R1, CCL28, RNF13, NDUFA2, TRIM38, ZNF467, C4BPA, GIMAP1, AGBL2, CSE1L, SLC26A10P, MAPKAPK5, DR1, HNRNPH1, RDH11, CDC42, OXER1, CDC5L, ASIC1, AURKA, PRRC2B, DDT, PRPSAP2, MAN2C1, ARHGAP6,
ADCY5, DPH6, GNE, MAPK15, GPR141, POFUT4, RPF2, SLC25A1, PTMA, DEF6, JADE2, RIBC1, SRSF1, CABP1, NXPH3, KIFAP3, GADD45G, LY6D, ACTG2, GPC2, TRPC4AP, FKBP14, AUNIP, RGPD8, ORC3,
UTP14A, STK24, PQBP1, DOLK, SLC39A1, RFX5, FZR1, TRIM3, DHRS9, PBK, NFIL3, TAB2, H2BC3, KMT5C, LRP3, ETV1, DKK4, PIP4K2B, GH2, TNNI3, EMP1, PRDX5, DNAAF11, SEC22A, THEM4,
VGLL4, PHF6, NIP7, SELPLG, PHTF2, SRPRA, WDR90, TIMP3, PTGR2, MED15, PIAS4, PHTF1, KIF3B, ARHGEF7, KCNIP3, TRIM43, RAMP1, ITGB1, PEX6, GUF1, BCKDHA, C10orf88, ALG9, TBXA2R, HIVEP3,
SGK3, ITGB3BP, ECE2, ADA, DCN, POLD4, ZNF439, ZBTB14, ITSN2, TAS2R8, SHISA5, PGM2, CCDC158, RRP7A, PTPN2, CNOT1, TTL, FURIN, CELA3B, DSCR8, BCAS1, CCT7, SYBU, DNAJC16, TRIP10,
SUPT16H, MAEA, ROBO4, DNMT3B, CD68, TARDBP, PLCG2, MCOLN1, ABCD2, OPA1, DUSP10, SERTAD1, CTAGE6, DMP1, NUP88, FBXL8, CCL17, IL1A, APBB3, NEB, SRSF7, FBXO34, ASB10, C3orf38, MFAP3,
TNFRSF14, FBXW2, FGFBP1, GRHPR, MT1X, AGA, RBM39, JUNB, HSPA13, KDM5D, RRP9, GPC6, AFG2B, RGS13, SCRN1, RGR, FMC1, KIF9, NR1H3, MPND, GOLGA6L6, ABHD2, LRRC49, CYB5B, TPST1,
FEM1B, DMXL2, EFCAB13, TMEM106C, HOMEZ, ANXA5, DUSP22, CSRP3, BDNF, PDHX, TMF1, APOL1, NUBP1, SYT7, SH3RF2, LNX1, DNAJA3, ZNF345, STIM2, ANXA3, POSTN, ZSCAN22, ATP7B, USP25, PTK2,
SMIM3, RASIP1, HS6ST1, LRP11, VN1R2, SARS1, RPL3, SMYD1, DACT1, MTMR8, TYK2, FANCM, XPO7, ATP5MC3, FGF21, UQCRC2, GNAI1, YBX1, TMEM154, TBC1D3, PLEKHA8, NOP2, ZNF548, GARS1, MINK1,
KHNYN, RANGRF, HTR4, MEST, PUM1, COA7, NCOA7, LRIG1, AQP5, AXIN2, SAMD4A, POLD3, ATP5F1B, ZP4, RTN4IP1, NNT, MRPL37, CLTA, HTRA1, C19orf48P, AFF1, PCDHB8, DNAJB1, NDUFS2, SOD1,
CDCA7L, ASB3, GPR84, SELENOH, NDUFAF3, PTBP1, HNRNPL, LSR, H2BC5, COX6B1, RND3, IPCEF1, OSGEPL1, HIGD2A, STAT5B, NFYC, STXBP3, POLA1, RTN4, CDC25B, CCPG1, ADK, PAF1, NISCH, SAT1,
CGRRF1, LRRC8B, ZBTB7B, PTCD2, HHLA1, WNT10A, CYP2A7, CD151, ALKBH1, SEMA6C, KLHL18, NAT8B, ZNF654, LINC00312, RABL3, GPR151, LINC00663, CD53, CREB5, CCNI, ABCB8, FRMD5, PRDM13, RARB, SPN,
FCRL1, BSDC1, H2AZ1, SLPI, SCGB3A2, WFDC9, CLNS1A, DGKZ, PSMD13, ITK, ATRX, ABT1, RAP2C, EVA1A, WBP4, FDFT1, MED14, CPLANE2, ANKZF1, DACH1, PPP2R5B, CHMP2B, ARHGAP26, RANGAP1, NBL1,
CCT3, RAB27B, EYA4, SLC10A6, ARFGEF3, LENG1, NUDCD3, SLC35F3, MFN2, ZNF286A, SSR3, DNAJC1, NR1H4, HIPK1, BKGD, PEMT, TRMT13, MVK, DDX27, EGFL6, PPIL3, BRD2, MGAT4B, EPPIN, STK11IP,
ABCB7, ID3, MFAP1, BTG2, JSRP1, PSMB2, MOCS3, GZMA, AJUBA, NOLC1, MRPL42, ITIH4, RND2, HSPA8, TM2D1, EME1, B2M, TTC14, PMS1, LGMN, RACK1, FLT4, BIRC3, GNB3, E2F8,
ARL6IP5, CXCL16, HMGN1, MBNL2, LINC00305, CSF1R, LOXL4, RPL17, PPWD1, RNF139, RBM7, PLGRKT, AP2A1, ELMOD3, RBM6, APOL4, COX6B2, EPB41, ITGB1BP2, PRR14, EIF2B5, ABCG4, VANGL1, TRIM44, ARHGAP18,
EGLN2, NDUFV3, CD86, LINC00612, TCL6, GTF2A1, IKBKB, RPIA, ABCC11, SNX13, NAIP, TAT, ELF3, NOS2, SSX1, EEF2, RIF1, KLHL9, SMC4, BAMBI, FAM162A, SFPQ, RAB30, LCK, GARIN1B,
YEATS2, VN1R3, AIP, CCNYL1, MSMB, RBM23, TAF9B, COL8A2, PALS2, ZNF576, POPDC1, IL2RA, PCDH11Y, TM2D2, SAP30L, PPP2R5C, SLC39A14, IL5RA, FHIP1B, GBA1, SMCO4, RSU1, USP2, USO1, GRPEL2,
EIF4ENIF1, GNG2, LRRC61, GOLT1A, TRDMT1, EIPR1, OGT, CYREN, SDHD, GPR3, CLIP4, ZNF451, FUT7, C1S, ISY1, DDIT4, PRMT3, DTYMK, ADGRF4, MEFV, MCM3, FCGR2B, ARF3, SPAG5, DCLRE1C,
DLAT, CD302, CHST5, HLA-DMB, YIPF4, POLR3A, PCDH10, ANKRD17, VPS52, COL6A5, CAPN11, RNF115, TAS2R60, SCIN, ZNF362, HADHB, RIN1, CRLF1, AGTR2, H2AC11, PMM2, POLR3C, EXOSC2, CCDC144BP, FLNA,
AMY2A, VAMP1, DPM1, C4A, MAGEA2, KIF2C, PMP22, FMO4, AIFM1, TCF25, GINS3, SREK1, PHF20L1, NFATC2IP, ODF4, ADAM22, SEC23A, ABCC5, MEF2D, MEOX1, CCSER2, PHKA2, KCNS1, PTPRR, TFAM,
DCSTAMP, FKBP1A, CD99L2, FKBP8, GABRP, KLHL7, TROAP, BRIP1, COPZ1, STRADB, PKIB, KCNJ10, HKDC1, EPB41L2, CUTC, ERGIC1, ALKBH6, CLCN1, B3GALNT2, NKIRAS1, FAM171B, NAGLU, FIRRM, CHMP3, CSTF2T,
KDM4D, ADGRD2, NT5C1B, CRISP3, CAPZB, MMP11, TBL1X, BZW1, BHLHE40, OCLN, LDLR, IMP4, SLC35G5, AP3S2, KLF9, ZMPSTE24, TSC22D3, GSTCD, FNBP4, PPFIA1, FANCD2, FGL1, CYP46A1, NGF, KALRN,
ATG4B, SH3PXD2B, LSM5, DNAJB8, PNLDC1, WDR55, IFIT2, EDN3, USP1, IL24, BMF, GMDS, NKX6-3, PFDN4, ARFGEF2, LAPTM4A, CHAF1A, UBR1, ORC1, PCDHB7, DDX50, UFD1, ZNF585B, ALDH7A1, TMT1A,
RWDD1, TEAD4, GPC4, DGKD, KMO, GSDMD, CEP120, CDCA3, XPO1, TNK2, HNRNPC, KCTD15, ATP6V1F, QPCTL, SCN4B, CCDC43, PKLR, TTC21A, CAPS2, SIX4, LOXL3, FASTKD1, APTX, ANKRD13A, OGFOD2,
OAT, AUTS2, NDST4, GJA10, EIF2S2, SRSF8, CACNB2, S100A6, TWNK, PSME3, ENO3, DNAJB2, ABCA12, COPS5, NDUFA5, MRPL30, AMY1A, VTI1B, DLEU1, RAP1A, HSPA6, PRDX1, TOGARAM1, FKBP3, AKT1,
DGUOK, U2AF1L4, RANBP10, BORA, DRD3, PSENEN, TSPAN4, SAMD9, SYN3, PAN2, DHX38, TMEM106B, RPS2P45, LPGAT1, KATNAL2, KIF20A, CD226, DOK6, CRISP1, RUNX3, ZNF250, STAG3L4, LMNB1, ABCE1, NUP62,
MYL5, SETD6, TRIM2, SLC33A1, SLC19A2, ANGPT1, GCOM1, KRT10-AS1, SUFU, WTAP, ANKRD13B, MSANTD4, TMEM139, DTNA, SH3GL1, DCP1B, TIMM10, CA1, PGBD2, CYP3A43, PMEL, PRMT5, ACKR1, TNFAIP6, HOXB5,
JMJD1C, IL21R, VNN2, NEK11, CACNA1E, ACSS3, PDCD10, KNTC1, NOC3L, FAM187B, AFG2A, COL14A1, MANF, PNN, RACGAP1P1, GLRX, SETMAR, ATF7, HK2, ALKBH3, TEPSIN, RPL31, G3BP1, POLR3K, ERMAP,
LGR6, PEA15, VAMP4, FRG1, CEPT1, VPS45, ZCCHC24, TIMM8B, LRRC23, RPS16, DUSP5, LDHAL6B, TRPV6, DNAJB4, FDX2, TNFRSF19, CCNA2, OR2F1, FAM43A, RTKN, OPRL1, TNFSF13B, TMEM38B, UBR3, MFSD12,
TRMT10A, ZNHIT1, H4C14, KIAA1217, MTDH, L1CAM, KIFC3, RPL37, DNAJC3, BLM, CFHR4, RAC2, PDE4D, H2BC14, EMC1, MRPS18A, GOSR1, TAS2R40, IFRD1, ZBTB41, SPINK7, CEP89, SLC7A6, G3BP2, REXO4,
HSPA1B, POGLUT1, KLK5, FAM153A, HCRTR1, KHSRP, FIGNL1, CD200R1, ERP44, SNRPB, GJD4, GHRL, RAB34, CSPG4, C8G, GTF2F2, CLCN3, GPN1, EFTUD2, PCDHB13, DDIAS, TMEM167A, PIGS, ASPM, GTF2B,
BABAM1, NOAZFP, ABCB9, NRBP1, ZHX2, RBM33, AMBP, GCLM, ETFDH, ZNF217, NCALD, PRR13, NDST2, BCO2, FAM76A, SCGB1D2, PANK1, TOMM40L, CKAP2, AKR1C1, TEAD2, GRIA3, CYSLTR1, RPL19, SCG5,
MGP, NCEH1, TMEM150A, CT55, ATL1, SND1, DPH3, DYNC1LI1, DDI2, TTC33, MED27, HEATR1, PAM, TUBB7P, CCN3, IFI6, MAB21L3, ZNF2, NPTX2, PGLYRP1, EDC4, GNAT2, CXCL1, SNAPC4, SLC8A3,
PON1, XPNPEP1, WIPF1, ASPH, TPCN1, NDP, ELL2, MPZ, MAP3K12, GSTT1, TMEM178A, SSX5, SHC3, CDK2, DCAF11, WASHC5, SCGB1C1, GALR3, SCFD2, IGSF21, SULF1, TNNC1, ARL5B, PRICKLE1, PAK2,
IQGAP1, ENG, ARPIN, NDC1, TYSND1, MS4A8, POLA2, ZNF271P, COP1, VCP, MAGOHB, EHD3, OSBP, SCO1, RUFY1, INO80B, HLA-C, PIGN, EEFSEC, NDUFA7, PMCHL1, MPZL2, NMD3, TMEM47, SRP9,
GPR183, UBLCP1, DTX3, ACAA1, NFXL1, TNFSF4, TGFBR2, FAM86C1P, PROSER1, GH1, CD79B, TMEM53, GRID1, RPS6KB1, ARF1, EHF, FAM219B, PSMC4, CDCA7, RPL27, TNFSF15, ARL6, SUCLG1, PTOV1, CP,
TAF1A, CTH, HNRNPK, DST, PRKD3, CILK1, KCNE4, DEFA4, FGFBP2, APBA2, PIM2, ATXN1, EMP3, RPS12, CDH2, NEFL, CAGE1, PABPN1, APLN, TRIM55, LHB, FAM27E3, SPATA16, CD1A, MTERF1,
TPRA1, MDP1, RAB37, NBR2, CXXC1, B4GALNT3, PRKAR1A, HDAC1, TRAPPC1, CABP2, SRSF3, GTF2H3, UBE2D2, CXCL12, ZNF574, ZC2HC1A, EIF2AK3, MNS1, ZNF101, MAP3K5, NUDT21, GIMAP5, FXYD6, RAPH1, NUSAP1,
ZNF398, MRGPRX3, MARCKS, MOCS1, RPS6KL1, LAT, SOAT2, NOTCH4, MXI1, VPS37B, PPOX, HYCC1, RFWD3, MANEA, SOX8, ZNF93, RHOJ, PXN, FCSK, UBE2V1, PKD1, DLST, H3C10, RCBTB1, WDCP,
CAPG, MRPS2, NUDT6, ACHE, LRRFIP2, PPIE, MRPS24, BAZ2A, MICB, FSIP1, BCORL1, MSL2, TRIM59, UBL5, TMOD4, FKBP7, SEMA3A, ATXN7L1, PACSIN2, CNTNAP4, APCS, DCLRE1B, ZNF513, SLC18A2, PSMD14,
TSNAXIP1, USP49, COX6C, SLC38A7, ORC6, ADRA2A, CTF2P, BCAR3, ZNF556, CFAP251, ZNF668, ITGB7, ROBO1, HCN3, TATDN1, RPL15, ST3GAL6, POLR1C, ACYP2, CIITA, WNT4, MITD1, ANAPC4, IFIT5, PURA,
TOMM70, THAP12, RNMT, MAST2, EPHA3, CBR3, MADD, PARG, UBE2M, BSG, RHOBTB3, BCL2L12, PHIP, CARD11, SRF, MAP3K7, CD3D, AGT, SETDB2, CEP350, AGO1, TUBD1, ANKRD10, C2CD5, AARS2,
BOD1L1, LRRN2, IKBKG, NBR1, NNMT, PGBD4, XDH, CD1C, ERAL1, CYP21A2, PCYOX1L, MNAT1, GOLGA2P10, MACO1, TMX4, DACT3, AP4M1, GCKR, TRIP11, TUBE1, TEX261, NXT2, YJU2, MAF1, CENPO,
MMAB, GNAQ, TMEM14B, GLRA3, PTPN22, LORICRIN, CALM2, BTBD3, FBXO16, THSD4, CHRM2, NBN, PPIL1, MRPL43, TUBGCP4, APOC1, COQ4, SLC35H1, PDE6D, FOXG1, COL12A1, METAP1, NDUFA13, CAPN2, NAP1L2,
MGST3, EXOSC9, NEK8, CENPU, ARPP21, PTPRO, DLEU2, NAP1L4, CRYGA, RIOK1, CDK6, WBP11, RNF121, AGBL5, ATOX1, CCL2, PLEKHS1, SLC39A11, UBE2D3, NTNG1, KITLG, NCAM1, ERCC4, MEGF8, HOMER3,
MGAT4A, DTWD2, WNT1, PARM1, ELMO1, ATP1A3, ARF4, RBM3, DNTT, PCDHB3, FOXRED1, CTBP1, BTF3, LUC7L3, TMED6, CTF1, BRD1, EDNRB, PRLHR, ZNF234, TAF6, CAPN1, P2RX1, HEXD, VWA5A,
EIF3E, HSPBAP1, PEX13, BNIP2, DUSP8, TBC1D29P, NR1I2, GOLGA2, SOBP, METTL15, PPP2R5E, RNGTT, MRPS16, APLF, POLD2, ERAP2, TMEM109, MOV10, YTHDF2, RBM18, TMEM26, NCOA5, PSMB1, QRSL1, OXNAD1,
OGFOD1, ZSCAN25, UHMK1, RPL14, TMEFF2, NDUFAF7, FLAD1, ADCK2, ARHGAP28, FGFBP3, HCST, CGB2, MAP4K5, RING1, ZNF8, PRAME, ANGPTL1, CHRNA6, ENDOD1, ZCCHC10, DEPDC1B, CLCA2, ZMYND11, H2AC12, ERAS,
CIMIP6, SCO2, GSDME, AMOTL2, ZNF445, SERPINB9P1, GNRH2, UCN2, SERPINB8, WASHC2C, TBX2, CMSS1, CEP70, ARHGAP11A, H1-3, USPL1, VEZF1, ELAPOR1, THAP6, FCER2, LRCH2, CCDC32, SNPH, SPIN2A, WDR47,
FCRL5, ARHGEF2, KMT2C, MAP1S, AIFM3, EBP, CISD1, IGSF3, SNRNP70, RPL28, H2AC8, SPRY1, TAS2R7, GABBR1, MEIS3, ZNF649, PHF3, SERINC1, ALKBH5, MRPS30, RXFP2, TUBA4B, RABL2A, CD59, AATF,
PPARG, BPIFC, SEMA4A, NBPF1, SLC39A9, CCL3, MYOM3, CARS2, HSP90AA1, STX12, CXCL2, ARHGAP21, TP53TG3, GSTA4, H2BC15, COPS3, RPS8, RBBP5, FAAP24, GLB1, KRTAP1-5, H4C2, HARS2, HLA-B, SH3TC2,
CYP51A1, TJAP1, DNAJB12, PRC1, CUL2, SPDYA, ENOX2, PRPF39, ESR1, PIGM, MAL2, GSN, ALDH1A2, WFDC11, GLMN, TGFBR1, NKX3-2, RGS2, POLR3E, LINC00467, FN1, KRR1, NPPA, FUT3, UBAP2,
TEX47, CBX5, RUNX1T1, USP5, PITHD1, CIB1, PSORS1C1, SP2, GLCCI1, XRN2, BRCA1, RCL1, SYNJ2, TMEM125, APOL5, TAF15, RTTN, PRICKLE2, IFT56, CSTF1, PTPRF, ATF5, ZXDA, MTREX, HDHD5,
SEH1L, ZNF205, CCDC25, SLC25A38, HTRA4, RASGRP3, UVRAG, MYNN, KASH5, UGT2B7, WDR33, HDX, AP3M2, RPL21, MATN1, HILPDA, MUS81, ITPA, C1R, DHRS11, FLOT2, NCAPH2, XG, CFDP1, UBXN10,
B9D2, CHCHD7, TSSK6, POLR2L, SLC1A3, ZSCAN20, BDKRB1, FABP7, OR2C3, PRCC, PIGC, VIM, ZNF462, TSPAN3, ANXA7, RARS1, CBLL2, CD163, MBD2, ADRB2, HYLS1, SMC2, CAMKK1, MMP10, RPS11,
PPP4R1, ARV1, PIN4, ABITRAM, MORF4, ESYT1, ZNF33B, IQCK, RPL18, GNMT, PPBP, ACTR1A, GNAI2, CRTAC1, ILF2, NT5C3A, CYP3A5, ADO, COG3, RAD51, ZNF226, BCL2L13, VPS33B, CDH22, KIF11,
NUP43, CAPZA2, LTA4H, RRAGC, TTC23, FAM178B, SELENOK, CD3E, CARD19, TAPBP, CFB, IL22RA1, PHACTR4, AQP4, RIDA, FH, HBG1, SELENOW, THAP10, PLOD3, NUP160, TWF1, H2BC26, SOX30, SLC6A14,
GLIPR1L1, FETUB, ABCA7, BPIFA4P, CDC23, STX2, PPHLN1, NABP1, TSG101, METTL2A, IGBP1, YWHAZ, ADCY3, LIMA1, MYD88, CCDC88C, POMZP3, PKNOX1, PPM1L, H4C8, PMCH, RADX, DNAH6, COL23A1, XRCC4,
PABPC1, NR2C1, DDOST, NAA10, ABCC1, FER1L6-AS1, ZDHHC5, AMD1, RPS6KA3, INHBE, CRMA, CEACAM5, DYRK1B, DDX39B, LETM2, FBLN2, GSTM5, NKTR, NSFL1C, SLC16A1, SLC16A6, ZRANB2, SLC17A6, ASRGL1, PRPF4,
TNFRSF8, SHARPIN, IGLJ3, MROH2B, SCN10A, FABP5, HOXD3, GIMAP4, SSTR2, HOXA2, LMO1, ZNF747, RSPO2, INTS14, ZSCAN31, DZIP1L, INTS9, TCOF1, DCTD, MSH6, NKX2-3, TSC22D2, PREP, PLPP7, KRIT1,
ZGRF1, MRGPRX4, MAX, DLGAP1, CHI3L1, ULBP1, INSM2, ACOT7, TACR2, TMEM214, YY1, CLPTM1, KCNIP4, PEX7, OR1K1, ALDH3B2, CST8, MAB21L4, ZBTB11, N4BP2L2, UXT, ATF6, SKI, CCT6B, AIMP2,
NFE2L2, MRRF, DNAI7, STIP1, RPS19, ARID4A, BAG6, CCDC186, EML4, PRSS2, MMP12, CTNNA3, ARL1, NOS3, MPHOSPH9, TSPYL4, OSBPL10, C6, ZC3H12A, HHLA2, ARMCX2, RAB5B, ARHGEF10, TLR4, CLCNKB,
SMC3, BBS4, EFNB1, RNF128, TUT1, APOF, CNTROB, RPS29, ATP6V1G2, DUSP4, POU5F1, TGM7, GPR87, TAS2R41, SMAD9, NINJ1, ZBTB4, POLR2H, H1-1, SLC38A9, CCDC88B, PMS2P3, ZFPM1, DRC4, CEP15,
MFSD1, DOP1A, GRB2, YPEL4, RPA2, CAPRIN1, UBR4, LSG1, CBLIF, TTC3, CDC25C, LINC00339, KLHL40, SIN3A, STPG2, TSEN2, COPS7A, IMPDH1, CRKL, ZFP36, C5orf24, ZNF106, FAM91A1, TRPC4, MYT1,
PCMT1, FMO1, CLECL1, F13A1, DIP2B, EEF1E1, VILL, TXNDC12, HMGCR, KRT40, ODAPH, STAG2, CYTIP, MYF6, PDK1, SLC9A9, GNB5, TIMM10B, MTF2, ZNF317, ABCF3, PTGFR, TLR1, ZNF473, SF3B3,
DAB2IP, MVP, RARS2, UBALD2, PARK7, CAVIN1, EID2, AK8, FOXP4, ANAPC10, ZXDC, ARRDC3, CNOT10, ARHGAP25, FGF9, ARL4C, MCRS1, BRK1, GOLGA6A, FOXN3, CSH1, KIAA1143, P3H2, TNKS2, DALRD3,
TAF12, MCM10, ZNF646, TOMM40, CAMLG, GPR19, ANTXR2, EGLN1, DEK, NKRF, CHCHD6, RALGAPB, GNAI3, BBS2, TEKTL1, UBQLN2, TXK, SLITRK5, BLK, KLRC4, SMARCA2, TRMT1, DCK, PPIH, PAICS,
PMS2P5, CLPS, SLFN12, SNW1, FUZ, CCNH, TMEM208, TERF1, STRA6, ADPRHL1, RBBP7, FARSA, P2RY8, MB, RPS28, PKP2, ITFG2, MITF, AFP, MRPS9, PSD4, GLYATL1, TPX2, GRIK2, SERINC3,
PMFBP1, DDX18, SPDL1, VEPH1, TCERG1, TBP, SLC6A16, CSHL1, SLC25A42, RNASE2, LRR1, NEK6, TMEM63A, RABGGTB, GATAD1, ALCAM, MTBP, DCAF12L1, RASGRP4, TACR3, ROBO3, ARHGDIB, PRPS1, GPR65, TMEM97,
CASP2, ZDHHC2, SDCCAG8, PPP2CA, MED10, EFCAB7, NEUROD6, GTF3C4, C12orf60, KIF15, LRRIQ1, TMOD1, PRP4K, FADS2, TMED1, RASSF9, PPP3CB, PDLIM2, SMOX, CNKSR1, SLC12A3, ATG9A, CFAP300, SGMS2, SLC2A1,
IER2, DPY19L2, HNF4A, POLR1B, CDK14, TMEM128, PAFAH2, ANGPT2, MUCL3, TIMM23, PRORP, LBR, ZBTB22, STXBP5, WNT6, TYW2, MYO19, EGR2, ACAP3, SCAF1, COLEC10, CCL8, HOXA11, PSMA1, CEP68,
FCRLA, PDE10A, ID4, DHX30, BTF3L4, DIPK2A, CNTD1, HADHA, PLSCR2, FCGR1A, APEH, MTOR, APOBR, LYST, LIME1, AASDHPPT, DCTN3, SLC35G3, CAST, CTNNBL1, MAP7D1, CLDN17, EDNRA, F2RL2, ZNF529,
TM4SF4, ASAH2, TIPARP, IGL, HSD17B7, CDK2AP1, LIN37, ARMC1, CFL1, PLAC8, MMADHC, RCHY1, WNT8B, MIPOL1, OS9, CPSF2, R3HDM1, HIPK2, SELENOI, ANKRD28, CSTB, RBBP6, TREX1, ZKSCAN8, SNHG29,
POLR2E, TRIM41, EDARADD, SLC2A2, FER, HMG20A, DET1, STAMBPL1, ANKS1A, RAP1B, P2RX3, PPP1R1B, SRRT, ZBTB45, MMUT, CCNJL, TMPRSS12, DNM2, KIR2DL4, DUSP11, KDF1, H4C6, MRPL27, HOXC11, PRDM8,
INPP5A, SLX1B, RSRC2, NOSIP, GAN, CCKAR, DUSP21, SIL1, SLC9A6, CFAP69, NME2, CREBZF, PREX1, MRPL9, SCYL3, LAPTM4B, GSX1, CRELD1, KIRREL3, MMACHC, ATP2A2, RAB6B, GRIN2B, MRPS27, MPV17L2,
RCN1, DUSP18, FBXO4, GIN1, GYG2, FECH, STX10, SLC7A10, SLC22A5, BANF1, UQCRB, GALT, SEC61B, UPK1A, YAF2, RNF19B, AP3M1, TMEM184C, TMCO6, GTF3C2, NCSTN, FAM81A, CD22, PSMB5, FPGS,
NMNAT2, TESK2, ANP32E, SYVN1, PIK3R1, DDX23, TSPAN33, MIA2, NRM, LRRC37A4P, RACGAP1, SLC67A1, TFEC, SNIP1, ZNF28, PIF1, UBXN8, SWSAP1, ADPRM, ZSWIM2, ARMCX5, ARF6, LIMS1, PRDM9, ELL,
THAP2, TBL2, NXPE2, H2AC20, MAGEA3, GRM1, EEF1A1, C12orf57, SERPINI1, CDK19, ADGRG1, ATP6V1C1, C9orf72, KHDC4, IRF2BP2, HMGB2, PGR, MGAT1, B4GALNT4, PLK2, FAR2, ZNF223, HAT1, PTPRC, CENPK,
MRGPRX1, MCM2, DCUN1D1, CCDC190, ZNF547, C18orf54, PCDHB16, TNFRSF21, MAML2, MYH10, B4GALT2, TMEM131L, KBTBD3, SPATA4, NKAPP1, CHEK1, STRC, HDAC8, BIRC2, KCNK9, PCYT1B, CKLF, NOL11, DHTKD1, IL10,
CLEC18C, EIF4A2, PART1, SCAND1, ENKD1, TULP3, ELK1, BCL3, MIB1, FREM1, ADIPOR1, DAOA, OPA3, NMNAT3, ART1, GPR161, IFNAR1, CD180, RNF6, IL13RA1, MIR646HG, PSRC1, TMEM168, GABARAPL2, KRTAP4-7,
PARD6A, HBP1, RAVER1, ZNF23, SPG21, UNC93B1, ACTR8, C19orf25, ALG3, PSMB9, NIF3L1, SEM1, SLC16A14, SATB2, MCCC2, MSH4, ATP5MC1, KNL1, SLC35A4, RTL8A, ITGBL1, PSAT1, USF1, RPL36A, CHTOP,
CCN2, TNNC2, TIMM8A, GPC1, TAF11, TMPRSS3, RPS27A, LSP1, SLC31A1, SLC23A3, ESD, BTLA, SLC12A9, SLC9A8, CLDN12, ATP13A1, RNF38, TXN, ARL15, MICA, CRCT1, TMEM132D, RAB11A, B3GALNT1, STAG3,
DCTN4, CYBC1, ABCC4, CDC7, AIG1, CCT8, TMUB2, ADGRG7, OTOF, CES2, SPCS2, CSNK2A2, ZNF569, ZBTB17, THBS1, HSPA5, DHX35, ABCA8, PRRC2C, FAM193B, ABHD16A, RPL23A, SDHC, MON1B, RAB14,
MRPS21, LEAP2, SMG1, KEAP1, PLEKHB1, H3C3, EHD4, NSMF, GRWD1, ZNF830, WDR4, SIGLECL1, RNF17, SORBS1, OR2H1, GIPR, PRCP, SLC7A5P1, SLC23A1, MDH1, NEDD9, LATS1, COASY, ATAD2, ZNF564,
KDM5B, RBFA, ARIH1, PDLIM4, KPNA6, DUSP19, AP1M2, LIPT1, KNCN, ATF7IP, C1QB, XPO6, HINT1, USP54, MAGEA8, CEP135, LY86, MTR, ZNF280A, POLG, GBP1, SKP1, CAD, CEBPZ, PPM1G,
EFCAB6, TKTL2, LINC00615, LMO2, CREB3L2, FBXO24, RFX3, SPP2, CDCP1, PKHD1, RPS18, GALK2, EXO1, MRPL11, POU2AF1, TLR9, SIX1, ZMYND15, CMTM8, ZC3H13, ZDHHC20, ELAC2, CLUH, WDSUB1, FUT8,
CNR1, CHFR, ZNF558, ZNF384, FGF12, NUDT2, THRAP3, SMARCA4, C22orf46P, EVC, TSPY1, IFNLR1, AKAP13, SLC35B1, ZFYVE26, WWP2, MIR600HG, SYNJ2BP, SUPV3L1, PRPF38A, ACP3, H3C8, ARL6IP6, CPA4, COG7,
YIF1A, MGARP, MCTS1, SPINT2, SMAP1, SLIRP, TMEM158, MTMR10, ZMYM6, TRIM23, PCM1, ZNF300, HELLS, MFRP, HSD17B4, H2BC12, KAT7, GZF1, RUNX1, ATP11B, PI16, SLC38A6, FBXW5, EID1, STMN2,
CHODL, SLC25A13, COPB2, NOP16, TPR, NUMA1, NPFFR1, TRMT61B, RHEBL1, RTL9, PIKFYVE, LAPTM5, TEFM, ATR, PKN2, DARS2, SCP2, BEGAIN, LTBP1, ZCRB1, TCF4, ELOVL5, QDPR, RPP30, STXBP4,
METTL13, COX7C, MSTO1, RRP15, SLC12A5, FKBP5, BMX, EIF4E, RNPEP, RAB27A, CCN5, DEPTOR, PSIP1, AQP8, SOX5, GORAB, GCNT2, HMGXB4, IPO8, GOLGB1, INTS4, MICAL1, GPATCH11, THAP9, UTP3,
MPI, HERPUD1, HRG, LSM11, POP1, PCDHB5, NPAS3, DLGAP5, SAP18, SPRYD3, GCSAM, EPN1, COQ10B, NAP1L1, TOB2, ZNF410, FAN1, ATP6AP2, H2AC6, MLH1, PAAF1, ZNF579, MED8, VBP1, PA2G4,
BLOC1S6, LYPD5, DCAF4, PRR7, SVIL, EGF, B3GNT8, SALL4, RPA3, IPO13, CAVIN3, POLDIP3, MSL3, ZNF428, TIMM9, SLAMF1, MAD2L1, RRP1B, AP1M1, ZNF346, BPTF, ACSM3, PDE11A, SCAMP1, PFDN1,
TCTN2, PRDX3, BEST4, CSNK2B, LSM14A, POC1B, LIAS, MORF4L1, GMFB, OPN3, SUV39H1, PPM1M, TPT1P8, TM4SF1, EVI2B, IFT38, PSME2, HCG4, CRX, NAALAD2, ZNF222, PATJ, RRAGA, TENT4A, NPR3,
GOLGA8IP, SASH1, REXO2, FCER1A, HSD3B2, POMK, FCRL2, DSC2, LINC00852, FAS, PCDHB15, PDSS1, TRIM16, TPP2, CSN2, ABLIM1, SLC36A1, HS3ST3B1, PARPBP, MRPL1, ENO2, SMO, ENPP1, ERAP1, SCGB1A1,
TRUB2, RAPGEF6, H2AC18, UBE2S, TRIM4, TAAR6, TFIP11, TSPO, SSH1, SCOC, DDHD1, CGB3, BLZF1, FTSJ1, ZMYND12, RAB36, MS4A1, ZMYND8, LSMEM1, LILRA3, ATG4A, GFOD2, FOXC1, MTFR1, ZDHHC7,
CXCR5, MRPS33, MAPK6, NDUFB9, MCM7, ZNF385D, SORT1, ESRP1, LUC7L2, TMEM140, TPRXL, UGGT1, ZFP41, ZFP28, ARMCX4, INVS, RUVBL1, RAD23B, OGA, POLR2A, RNF144B, VSNL1, GET3, NOD1, PPP5C,
FGGY, CD2AP, STAM2, PPIB, SYTL2, CGB5, KYNU, LRRTM3, PPT1, H3C4, PTGS1, FAM107B, PSMB3, SIVA1, TRABD, COA1, SF1, IWS1, PIK3CG, SLC3A2, ARL2BP, EPB41L1, SPZ1, NEMF, CLDN4,
ABTB2, ZNF875, ATP6V0D1, B3GAT3, TADA1, TXNDC2, OIP5, CDC45, RBMS3, SLC25A36, PMCHL2, UQCRH, UROD, NAT10, SMC1A, NSUN3, WDR3, TGS1, TRAF2, OXSM, RNF44, TRAK2, YAE1, TMBIM6, ITGB2,
PJA2, OTUD6B, ZNF703, ST6GALNAC6, KDM2A, CNOT3, TTF1, RPS13, CD84, MTMR4, MECR, ACVR1, CNTLN, BCS1L, DNASE2B, AKAP1, NHEJ1, SNTB2, RUSF1, ING3, ZBTB46, PTBP3, ZNF778, OR5P2, TCEAL1,
SPTA1, CCNG1, NUDT14, EPS8L1, PSMB7, MYLK, RP2, NFKBIA, ACSL5, PTF1A, BBS12, HNRNPR, GPANK1, VPS41, ZRSR2, HNRNPH2, ALPL, ST14, TMEM161A, TRADD, VRK3, UBXN11, IGF2BP2, TCEAL8, LCOR,
STAM, LMF2, ARL4A, TUT4, METTL14, IARS1, TSLP, PLPP5, BFSP1, CAVIN2, RBM8A, CENPF, SLC17A8, MEGF10, LYN, H3-3A, FLOT1, ANKRD36BP1, SERPINB6, KCNJ16, ZW10, HERC1, ANKFY1, NIPAL2, DOLPP1,
NDC80, SELL, KLHL6, NHS, KDM8, ANKHD1, PPM1H, AK3, CNIH1, TRIM31, TNFSF10, PDCD7, KIAA0930, PLPP1, CWC15, ARL8B, ACTA2, CDK5, PDCD4, ANP32A, LACC1, MINDY4, POLE2, SURF2, SEMA4C,
TRIAP1, OLFM2, MEIS1, APOL3, MRFAP1L1, TNK1, ESYT2, NECTIN4, GPALPP1, HNMT, ZNF670, ALDH5A1, TSGA10, GAS7, YES1, KIFBP, TTC12, NLRX1, GRK5, PMPCB, ARL5A, TBXAS1, ZNF20, LPAR6, BACH2,
RPS24, CCNG2, CXCL3, LINC00670, SNRPD2, ZNF77, LINC00052, P3H1, MCPH1, FBLN5, NPY, MMP23B, SS18, HIBCH, ELMO2, FRS3, CD14, MED30, EXO5, TAPBPL, AMH, HTR7, CDH12, PRMT1, CUX1,
PPM1N, C8B, UBE2T, CAPNS1, ALS2CL, THAP4, RPL22, CRIM1, RPAP2, RPS4X, ADAM10, GCLC, GTPBP1, MRPS15, ZBTB8A, UPK1B, KRT26, GARIN6, SYPL1, RGS19, PPP1R2, INTS11, MRTFB, SRP14, EGR1,
PARP3, MGMT, GLG1, OLIG2, HPF1, ZNF431, CLK3, PLCB1, MIP, MIS12, TNFAIP3, SPAST, PRR11, GUSB, CLHC1, PSMD9, SKAP2, SLC22A4, WBP2NL, CRADD, PILRB, SOX11, PRRG4, TOPBP1, TP53,
PCYT1A, MAGEF1, SYNPO, VAMP5, MUL1, EMG1, IPMK, PCK1, CCRL2, ZNF524, CETP, TAGLN2, USP32, MYC, PACC1, SH3BP5L, PLEKHA3, ARMC8, RNASE4, HLA-A, TSPY2, PPP1R11, DCHS2, MT1G, DOK5,
PRICKLE3, SDR9C7, EIF1AD, PPME1, IFI30, WBP2, IFNA16, RHCE, PPP1R3D, FGF5, SCAPER, IFT74, STXBP1, CPT1B, NUP37, RTN1, DAD1, ZNF143, XRRA1, TMEM266, THG1L, CLU, TRAPPC13, CRP, DAZAP2,
DSEL, CEP170, KCNN3, PRRG2, DBT, CALCB, SLC2A3, GTF3C5, ADSS2, LYZ, RSRP1, HAS2, MTRF1L, GPR39, TIMM44, CCDC86, BRI3, SLC9C2, PEX26, RNASEH1, CYP2W1, RASAL3, GINS1, C15orf40, CLN6,
IGF2BP3, NLRP4, FILIP1, SLAIN2, COQ6, IL33R, GPER1, PRPF31, EDN1
